1-phosphatidylinositol binding
Homo sapiens, Harmonizome dataset GO Molecular Function Annotations 2023

Interacting selectively and non-covalently with phosphatidylinositol, any glycophospholipid with its sn-glycerol 3-phosphate residue is esterified to the 1-hydroxyl group of 1D-myo-inositol. (Gene Ontology, GO_0005545)

Link: http://amigo.geneontology.org/amigo/term/GO:0005545
Set type: molecular function
Association: gene-molecular function associations from curated gene annotations
Measurement: association by literature curation

Genes (15):
- EEA1 (early endosome antigen 1)
- EPB41 (erythrocyte membrane protein band 4.1)
- FRMPD2 (FERM and PDZ domain containing 2)
- PICALM (phosphatidylinositol binding clathrin assembly protein)
- SCARB1 (scavenger receptor class B member 1)
- SCIN (scinderin)
- SESTD1 (SEC14 and spectrin domain containing 1)
- SNAP91 (synaptosome associated protein 91)
- SNX10 (sorting nexin 10)
- SNX9 (sorting nexin 9)
- WDFY1 (WD repeat and FYVE domain containing 1)
- WDFY3 (WD repeat and FYVE domain containing 3)
- ZFYVE1 (zinc finger FYVE-type containing 1)
- ZFYVE16 (zinc finger FYVE-type containing 16)
- ZFYVE9 (zinc finger FYVE-type containing 9)
